GO term: asymmetric neuroblast division
Species: Homo sapiens
Database: Gene Ontology annotations
Description: The process resulting in the physical partitioning and separation of a neuroblast into two daughter cells with different developmental potentials.
Identifier: GO:0055059
Parent terms: is a asymmetric cell division; is a cell fate commitment; is a neuroblast division
Child terms with annotated genes: establishment or maintenance of neuroblast polarity (3)
Aspect: biological process
Evidence codes: IDA direct assay; IEA electronic annotation; IGI genetic interaction

Genes annotated directly (3):
- ARHGEF2 (Rho/Rac guanine nucleotide exchange factor 2): involved in, IDA PMID:28453519; IEA
- SOX5 (SRY-box transcription factor 5): involved in, IGI with UniProtKB:Q23045 PMID:23946438
- TEAD3 (TEA domain transcription factor 3): involved in, IGI with UniProtKB:Q19849 PMID:23946438

Further genes annotated to more specific terms (3):
DOCK7, FGF13, RAB10
